microRNA set: dynein light intermediate chain binding (GO:0051959)
Species: Mus musculus
Database: miEAA, GO Annotations indirect mature

microRNAs (29):
- mmu-miR-10a-5p
- mmu-miR-10b-5p
- mmu-miR-124-3p
- mmu-miR-149-5p
- mmu-miR-150-5p
- mmu-miR-17-5p
- mmu-miR-181a-5p
- mmu-miR-1894-5p
- mmu-miR-1943-5p
- mmu-miR-208a-5p
- mmu-miR-26a-5p
- mmu-miR-301b-3p
- mmu-miR-3067-5p
- mmu-miR-320-3p
- mmu-miR-324-3p
- mmu-miR-329-3p
- mmu-miR-342-3p
- mmu-miR-362-3p
- mmu-miR-377-3p
- mmu-miR-466f-3p
- mmu-miR-466i-3p
- mmu-miR-466m-3p
- mmu-miR-466o-3p
- mmu-miR-5098
- mmu-miR-5127
- mmu-miR-532-3p
- mmu-miR-582-5p
- mmu-miR-692
- mmu-miR-7b-5p
